Organism: Candida albicans SC5314
Source: Gene Ontology annotations
Aspect: biological process
Evidence codes: IBA biological aspect of ancestor

Genes annotated directly (3):
- CAALFM_C400740WA (ribonuclease P/MRP protein subunit): involved in, IBA
- CAALFM_C112480WA (uncharacterized protein): involved in, IBA
- RMP1 (Rmp1p): involved in, IBA

GO term: nuclear-transcribed mRNA catabolic process, RNase MRP-dependent
A minor MRP-dependent nuclear-transcribed mRNA degradation pathway that begins with an endonucleolytic cleavage to generate unprotected ends.
Identifier: GO:0000294
Synonyms: nuclear mRNA catabolic process, endonucleolytic cleavage-dependent decay
Parent terms: is a nuclear-transcribed mRNA catabolic process
